Organism: Homo sapiens
Source: GeneSigDB
Tissue: Breast
Study organism: Human
Platform: affy_U133A_2
Source paper: PMID 19112599, Table2b1

Genes (13):
FOXF1 FOXG1 COL4A4 CCL21 ART4 PAX5 CCDC102B DNASE1L3 GP1BA NTS EPHA3 C7 CD79B

Signature: Breast_Ellsworth09_13genes
Table 2 Forty genes with validated differential expression between primary breast and metastatic lymph node tumors; Genes upregulated in lymph node metastasis *Genes also found to be differentially expressed by Feng et al. [22]  Suzuki et al. [23]  or Vecchi et al. [24]
